# TSTD2

Organism: Homo sapiens
Source: miEAA, miRTarBase mature

microRNAs (22):
- hsa-miR-138-5p
- hsa-miR-204-3p
- hsa-miR-2861
- hsa-miR-3153
- hsa-miR-335-5p
- hsa-miR-4299
- hsa-miR-4468
- hsa-miR-4511
- hsa-miR-4512
- hsa-miR-4646-5p
- hsa-miR-4668-5p
- hsa-miR-485-5p
- hsa-miR-508-5p
- hsa-miR-520a-5p
- hsa-miR-525-5p
- hsa-miR-6501-3p
- hsa-miR-661
- hsa-miR-6733-5p
- hsa-miR-6739-5p
- hsa-miR-6758-5p
- hsa-miR-6856-5p
- hsa-miR-6884-5p
